Disease: Disorder of soft tissue
Species: Homo sapiens
Database: DisGeNET, all sources
UMLS: C0263978
Class: Disease or Syndrome

Score below 0.1, mostly text-mined (7):
- KLK3 (kallikrein related peptidase 3)
- FOLH1 (folate hydrolase 1)
- ENPP1 (ectonucleotide pyrophosphatase/phosphodiesterase 1)
- PLAG1 (PLAG1 zinc finger)
- PROS1 (protein S)
- NPEPPS (aminopeptidase puromycin sensitive)
- PSAT1 (phosphoserine aminotransferase 1)
